Organism: Mus musculus
Source: Gene Ontology annotations
Aspect: biological process
Evidence codes: IGI genetic interaction; IMP mutant phenotype

Genes annotated directly (4):
- Muc19 (mucin 19): acts upstream of or within, IMP PMID:37475871
- Plcg2 (phospholipase C, gamma 2): acts upstream of or within, IMP (results in acquisition of features of follicular B cell) PMID:12928432
- Spi1 (Spi-1 proto-oncogene): involved in, IGI with Irf8 PMID:31000603
- Irf8 (interferon regulatory factor 8): involved in, IGI with Spi1 PMID:31000603

GO term: follicular B cell differentiation
The process in which a B cell in the spleen acquires the specialized features of a follicular B cell. Follicular B cells are major population of mature recirculating B cells in the spleen and are located in the B-cell follicle region.
Identifier: GO:0002316
Synonyms: follicular B lymphocyte differentiation; follicular B-cell differentiation; follicular B-lymphocyte differentiation
Parent terms: is a mature B cell differentiation involved in immune response
